# dMP2 Ilp7 neuron of abdominal segment 6

Organism: Drosophila melanogaster
Source: Alliance of Genome Resources curated wild-type expression

Larval dMP2 neuron located in abdominal segment 6, and which expresses Ilp7.

Genes expressed here (4):
- abd-A (abdominal A): (embryonic stage, immunohistochemistry) PMID:23981656
- HGTX (HGTX): (third instar larval stage, in situ reporter) PMID:23981656
- Ilp7 (Insulin-like peptide 7): (embryonic stage 17, immunohistochemistry) PMID:18336071; (larval stage, immunohistochemistry) PMID:18336071
- odd (odd skipped): (embryonic stage 11, in situ reporter) PMID:18336071; (embryonic stage 14, in situ reporter) PMID:18336071; 9 more

Identifier: FBbt:00100535
Parent terms: is a larval abdominal 6 neuron; is a larval dMP2 Ilp7 neuron
